endosome to melanosome transport
Homo sapiens, Harmonizome dataset GO Biological Process Annotations 2025

The directed movement of substances from endosomes to the melanosome, a specialised lysosome-related organelle. (Gene Ontology, GO_0035646)

Link: http://amigo.geneontology.org/amigo/term/GO:0035646
Set type: biological process
Association: gene-biological process associations from curated gene annotations
Measurement: association by literature curation

Genes (9):
BLOC1S5, RAB38, AP1G1, BLOC1S3, AP1M1, RAB32, BLOC1S6, AP3D1, CD63
